SSRP1 (structure specific recognition protein 1)
Homo sapiens, TransmiR v3, ChIP-seq

Level 1: binding at a predicted promoter (70):
hsa-mir-12114, hsa-mir-4521, hsa-mir-6837, hsa-mir-2355, hsa-mir-16-2, hsa-mir-376a-1, hsa-mir-760, hsa-mir-7974, hsa-mir-3193, hsa-mir-8089, hsa-mir-1185-1, hsa-mir-3648-2, hsa-mir-3064, hsa-mir-5047, hsa-mir-12136, hsa-mir-3190, hsa-mir-4278, hsa-mir-1183, hsa-mir-8071-1, hsa-mir-1250, hsa-mir-4757, hsa-mir-619, hsa-mir-7845, hsa-mir-15b, hsa-mir-4254,
hsa-mir-6077, hsa-mir-6790, hsa-mir-5087, hsa-mir-4794, hsa-mir-4525, hsa-mir-570, hsa-mir-7-3, hsa-mir-142, hsa-mir-3675, hsa-mir-4639, hsa-mir-3143, hsa-mir-6724-2, hsa-mir-6724-1, hsa-mir-548e, hsa-mir-6835, hsa-mir-625, hsa-mir-10396b, hsa-mir-3917, hsa-mir-10396a, hsa-mir-10401, hsa-mir-4785, hsa-mir-4638, hsa-mir-376a-2, hsa-mir-4477a, hsa-mir-4425,
hsa-mir-4292, hsa-mir-663a, hsa-mir-338, hsa-mir-6815, hsa-mir-3189, hsa-mir-3690-1, hsa-mir-6885, hsa-mir-6724-3, hsa-mir-612, hsa-mir-3648-1, hsa-mir-654, hsa-mir-661, hsa-mir-376c, hsa-mir-376b, hsa-mir-5188, hsa-mir-657, hsa-mir-4728, hsa-mir-6764, hsa-mir-300, hsa-mir-6787

Level 2: binding at a promoter supported by high-throughput data (16):
- hsa-mir-4999
- hsa-mir-30e
- hsa-mir-4485
- hsa-mir-584
- hsa-let-7i
- hsa-mir-6766
- hsa-mir-1539
- hsa-mir-324
- hsa-let-7d
- hsa-mir-4461
- hsa-mir-4512
- hsa-let-7f-1
- hsa-mir-4677
- hsa-let-7a-1
- hsa-mir-30c-1
- hsa-mir-1248
